Organism: Rattus norvegicus
Source: Rat Genome Database disease ontology annotations
Evidence codes: ISO sequence orthology

Genes annotated directly (1):
- Mcm6 (minichromosome maintenance complex component 6): ISO from CTD; ISO from ClinVar; ISO from OMIM

Disease: Lactose Intolerance, Adult Type
Identifier: DOID:9006147
Synonyms: Adult Lactase Deficiency; Disaccharide Intolerance III; Hypolactasia, Adult Type; MCM6-RELATED CONDITION; NONPERSISTENCE OF INTESTINAL LACTASE
Parent terms: is a lactose intolerance
